Organism: Caenorhabditis elegans
Source: WormEnrichr library KEGG 2019
Set type: genes taking part in a curated pathway

Genes (13):
- F10G8.9 (beta-ketoacyl-)
- pod-2 (acetyl-CoA carboxylase;biotin carboxylase)
- acs-2 (Medium-chain acyl-CoA ligase ACSF2, mitochondrial)
- mcat-1
- acs-3 (Long-chain-fatty-acid--CoA ligase)
- acs-5 (Long-chain-fatty-acid--CoA ligase)
- acs-15 (long-chain-fatty-acid--CoA ligase)
- acs-17 (long-chain-fatty-acid--CoA ligase)
- acs-16 (AMP-dependent synthetase/ligase domain-containing protein)
- fasn-1 (Fatty acid synthase)
- acs-13 (Long-chain-fatty-acid--CoA ligase)
- acs-4 (long-chain-fatty-acid--CoA ligase)
- acs-18 (Long-chain-fatty-acid--CoA ligase)

Gene list: Fatty acid biosynthesis
